Disease: gallbladder adenocarcinoma
Species: Drosophila melanogaster
Database: Alliance of Genome Resources disease annotations
Description: A gallbladder carcinoma that derives from epithelial cells of glandular origin.
Identifier: DOID:3500
Synonyms: adenocarcinoma of the gallbladder
Parent terms: is a adenocarcinoma; is a gallbladder carcinoma
Evidence codes: IEA electronic annotation

Associated genes (9):
- Ance (Angiotensin converting enzyme): implicated via orthology, IEA based on ACE (Hsa)
- Ance-4 (Ance-4): implicated via orthology, IEA based on ACE (Hsa)
- Ance-3 (Ance-3): implicated via orthology, IEA based on ACE (Hsa)
- Acer (Angiotensin-converting enzyme-related): implicated via orthology, IEA based on ACE (Hsa)
- Ance-5 (Ance-5): implicated via orthology, IEA based on ACE (Hsa)
- smal (smoke alarm): implicated via orthology, IEA based on DDR2 (Hsa)
- Ddr (Discoidin domain receptor): implicated via orthology, IEA based on DDR2 (Hsa)
- Cdk1 (Cyclin-dependent kinase 1): marker via orthology, IEA based on CDK1 (Hsa)
- Ance-2 (Ance-2): implicated via orthology, IEA based on ACE (Hsa)
